# lung lobe morphogenesis

Organism: Homo sapiens
Source: miEAA, miRPathDB GO Biological process mature

microRNAs (3):
- hsa-miR-125b-5p
- hsa-miR-18a-5p
- hsa-miR-595
